# Mesenchymal stromal cell, Umbilical cord blood

Organism: Mus musculus
Source: CellMarker 2.0
Tissue: Umbilical cord blood
Condition: normal

Marker genes (1):
- Itgb2 (integrin beta 2): review (PMID 21196039)

Cell Ontology: CL:0000134
Papers: Markers of stemness in equine mesenchymal stem cells: a plea for uniformity. Theriogenology 2011 (PMID 21196039)
